microRNA set: CCUGCGU
Species: Homo sapiens
Database: miEAA, miRBase Seed family mature

microRNAs (1):
- hsa-miR-3193
